Set: presumptive hindbrain
Species: Danio rerio
Database: FishEnrichr library Anatomy GeneRIF Predicted zscore
Set type: genes predicted for the term from their co-expression with genes already linked to it

Genes (51):
arxa, ascl1a, ascl1b, boc, cdh2, cdon, cemip2, col4a5, col4a6, crabp2a, dbx1b, dla, dld, dlx3b, epha4a, fgfr2, foxc1a, frem1b, gbx2, gli1, gli2a, gli2b, gpc4, her12, her8a,
hoxb1a, hoxd4a, isl2a, lamb1a, mdka, meis1b, neurog1, notch3, nr2f1a, nrarpa, otx2b, pcdh18b, pitx3, pou3f2b, ptch2, six3b, smo, sox2, sox9a, tbx2b, tfap2a, vsx2, wls, wnt5b, yap1,
znf503
